Organism: Homo sapiens
Source: SMPDB, Enrichment Map gene sets

Genes (30):
- ATP1B3 (ATPase Na+/K+ transporting subunit beta 3)
- FXYD2 (FXYD domain containing ion transport regulator 2)
- HTR1A (5-hydroxytryptamine receptor 1A)
- DRD1 (dopamine receptor D1)
- POMC (proopiomelanocortin)
- GRIN1 (glutamate ionotropic receptor NMDA type subunit 1)
- GRIN3A (glutamate ionotropic receptor NMDA type subunit 3A)
- KCND2 (potassium voltage-gated channel subfamily D member 2)
- ATP1B4 (ATPase Na+/K+ transporting family member beta 4)
- ATP1B2 (ATPase Na+/K+ transporting subunit beta 2)
- CHRNB2 (cholinergic receptor nicotinic beta 2 subunit)
- ATP1A1 (ATPase Na+/K+ transporting subunit alpha 1)
- KCNIP2 (potassium voltage-gated channel interacting protein 2)
- GRIN2A (glutamate ionotropic receptor NMDA type subunit 2A)
- OPRM1 (opioid receptor mu 1)
- CACNA2D2 (calcium voltage-gated channel auxiliary subunit alpha2delta 2)
- SLC6A3 (solute carrier family 6 member 3)
- PCSK2 (proprotein convertase subtilisin/kexin type 2)
- CACNB1 (calcium voltage-gated channel auxiliary subunit beta 1)
- ATP1B1 (ATPase Na+/K+ transporting subunit beta 1)
- CHRNA4 (cholinergic receptor nicotinic alpha 4 subunit)
- ADRA1A (adrenoceptor alpha 1A)
- SLC6A2 (solute carrier family 6 member 2)
- SCN10A (sodium voltage-gated channel alpha subunit 10)
- ATP1A3 (ATPase Na+/K+ transporting subunit alpha 3)
- CACNA1A (calcium voltage-gated channel subunit alpha1 A)
- ATP1A4 (ATPase Na+/K+ transporting subunit alpha 4)
- SLC6A4 (solute carrier family 6 member 4)
- ATP1A2 (ATPase Na+/K+ transporting subunit alpha 2)
- SCN1B (sodium voltage-gated channel beta subunit 1)

Pathway: Levomethadyl Acetate Action Action Pathway
Identifier: SMP0000677
